# hormone biosynthetic process

Organism: Bos taurus
Source: Gene Ontology annotations
Aspect: biological process
Evidence codes: IBA biological aspect of ancestor; IEA electronic annotation; ISS sequence or structural similarity

The chemical reactions and pathways resulting in the formation of any hormone, naturally occurring substances secreted by specialized cells that affects the metabolism or behavior of other cells possessing functional receptors for the hormone.

Genes annotated directly (5):
- A0AAA9SJ06: involved in, IEA
- CHST8 (carbohydrate sulfotransferase 8): involved in, IEA
- CYP17A1 (cytochrome P450 family 17 subfamily A member 1): involved in, ISS; IBA
- FDX1 (ferredoxin 1): involved in, ISS; IEA
- STAR (steroidogenic acute regulatory protein): involved in, IEA

Further genes annotated to more specific terms (18):
- CYP19A1 (cytochrome P450 family 19 subfamily A member 1)
- HSD17B6 (hydroxysteroid 17-beta dehydrogenase 6)
- LOC787628 (cytochrome P450 11B1, mitochondrial)
- HSD17B12 (hydroxysteroid 17-beta dehydrogenase 12)
- CYP11A1 (cytochrome P450 family 11 subfamily A member 1)
- RDH8 (retinol dehydrogenase 8)
- AANAT (aralkylamine N-acetyltransferase)
- HSD17B3 (hydroxysteroid 17-beta dehydrogenase 3)
- HSD17B7 (hydroxysteroid 17-beta dehydrogenase 7)
- SRD5A2 (steroid 5 alpha-reductase 2)
- SRD5A1 (steroid 5 alpha-reductase 1)
- HSD17B8 (hydroxysteroid 17-beta dehydrogenase 8)
- ASMT (acetylserotonin O-methyltransferase)
- DHRS11 (dehydrogenase/reductase 11)
- HSD17B1 (hydroxysteroid 17-beta dehydrogenase 1)
- MED1 (mediator complex subunit 1)
- CYP11B1 (cytochrome P450, subfamily XI B, polypeptide 1)
- F1MU47

Identifier: GO:0042446
Synonyms: hormone anabolism; hormone biosynthesis; hormone formation; hormone synthesis
Parent terms: is a biosynthetic process; is a hormone metabolic process
Child terms with annotated genes: C21-steroid hormone biosynthetic process (4); androgen biosynthetic process (5); estrogen biosynthetic process (8); mineralocorticoid biosynthetic process (3); melatonin biosynthetic process (2)
